Organism: Bos taurus
Source: Gene Ontology annotations
Aspect: molecular function
Evidence codes: IBA biological aspect of ancestor; IDA direct assay; IEA electronic annotation; ISS sequence or structural similarity

Genes annotated directly (3):
- NOS3: enables, IDA PMID:11085984; IDA (part of positive regulation of relaxation of smooth muscle) PMID:9843699; IEA; ISS; 1 more
- NOS1: enables, IEA
- NOS2: enables, IEA; IBA; ISS

GO term: nitric-oxide synthase activity
Catalysis of the reaction: L-arginine + n NADPH + n H+ + m O2 = citrulline + nitric oxide + n NADP+.
Identifier: GO:0004517
Synonyms: nitric oxide synthase activity
Parent terms: is a oxidoreductase activity, acting on paired donors, with incorporation or reduction of molecular oxygen, NAD(P)H as one donor, and incorporation of one atom of oxygen
